Relations of Homo sapiens C1QTNF7 in curated interaction databases, through Pathway Commons

C1QTNF7 interacts with ADAMTS1 (BioGRID) [PMID 33961781]; ADAMTS17 (BioGRID) [PMID 33961781]; AGRN (BioGRID) [PMID 33961781]; ARSK (BioGRID) [PMID 33961781]; B4GALT6 (BioGRID) [PMID 33961781]; BAG3 (BioGRID) [PMID 23824909]; BCHE (BioGRID) [PMID 33961781]; CD55 (BioGRID) [PMID 33961781]; CEMIP2 (BioGRID) [PMID 33961781]; CHAMP1 (BioGRID) [PMID 33961781]; CHID1 (BioGRID) [PMID 33961781]; CHST10 (BioGRID) [PMID 33961781]; CHST12 (BioGRID) [PMID 33961781]; CHST3 (BioGRID) [PMID 33961781]; CHST7 (BioGRID) [PMID 33961781]; CHSY1 (BioGRID) [PMID 33961781]; CNTNAP3 (BioGRID) [PMID 33961781]; COCH (BioGRID) [PMID 33961781]; COL14A1 (BioGRID) [PMID 33961781]; COL18A1 (BioGRID) [PMID 33961781]; COLGALT2 (BioGRID) [PMID 33961781]; CTSF (BioGRID) [PMID 33961781]; DCBLD2 (BioGRID) [PMID 33961781]; EMILIN3 (BioGRID) [PMID 33961781]; ENPP1 (BioGRID) [PMID 33961781].
C1QTNF7 interacts with FBLN1 (BioGRID) [PMID 33961781]; FUT11 (BioGRID) [PMID 33961781]; GDF11 (BioGRID) [PMID 33961781]; H6PD (BioGRID) [PMID 33961781]; HPSE (BioGRID) [PMID 33961781]; HS6ST2 (BioGRID) [PMID 33961781]; HSP90B1 (BioGRID) [PMID 33961781]; ICAM4 (BioGRID) [PMID 33961781]; LAMA1 (BioGRID) [PMID 33961781]; LAMA3 (BioGRID) [PMID 33961781]; LAMA5 (BioGRID) [PMID 33961781]; LINGO1 (BioGRID) [PMID 33961781]; LRFN3 (BioGRID) [PMID 33961781]; MAN2A1 (BioGRID) [PMID 33961781]; MOXD1 (BioGRID) [PMID 33961781]; MYOM2 (BioGRID) [PMID 33961781]; NDNF (BioGRID) [PMID 33961781]; NTN1 (BioGRID) [PMID 33961781]; NXPE3 (BioGRID) [PMID 33961781]; NXPH4 (BioGRID) [PMID 33961781]; P3H3 (BioGRID) [PMID 33961781]; PAM (BioGRID) [PMID 33961781]; PDGFRL (BioGRID) [PMID 33961781]; PDIA5 (BioGRID) [PMID 33961781]; PLTP (BioGRID) [PMID 33961781].
C1QTNF7 interacts with POGLUT1 (BioGRID) [PMID 33961781]; POGLUT3 (BioGRID) [PMID 33961781]; POMT2 (BioGRID) [PMID 33961781]; PRSS23 (BioGRID) [PMID 33961781]; PXDN (BioGRID) [PMID 33961781]; RPL23 (BioGRID) [PMID 33961781]; SEMA3C (BioGRID) [PMID 33961781]; SEMA6A (BioGRID) [PMID 33961781]; SERPINE2 (BioGRID) [PMID 33961781]; SIL1 (BioGRID) [PMID 33961781]; SLIT2 (BioGRID) [PMID 33961781]; ST8SIA4 (BioGRID) [PMID 33961781]; SULF2 (BioGRID) [PMID 33961781]; TIMP3 (BioGRID) [PMID 33961781]; TRIM68 (BioGRID) [PMID 33961781]; TXNDC16 (BioGRID) [PMID 33961781]; VHL (BioGRID) [PMID 33961781].